Organism: Mus musculus
Source: miEAA, GO Annotations indirect mature

microRNAs (7):
mmu-miR-1894-5p, mmu-miR-20a-5p, mmu-miR-223-3p, mmu-miR-30e-5p, mmu-miR-3473c, mmu-miR-376a-3p, mmu-miR-758-3p

microRNA set: regulation of oxidative stress-induced neuron death (GO:1903203)
